# B3GAT1

Organism: Homo sapiens
Source: Harmonizome dataset Pathway Commons Protein-Protein Interactions
Set type: interacting protein
Association: protein-protein associations from low-throughput or high-throughput protein-protein interaction data
Measurement: association by data aggregation

beta-1,3-glucuronyltransferase 1. The protein encoded by this gene is a member of the glucuronyltransferase gene family. These enzymes exhibit strict acceptor specificity, recognizing nonreducing terminal sugars and their anomeric linkages. This gene product functions as the key enzyme in a glucuronyl transfer reaction during the biosynthesis of the carbohydrate epitope HNK-1 (human natural killer-1, also known as CD57 and LEU7). Alternate transcriptional splice variants have been characterized. [provided by RefSeq, Jul 2008] (NCBI Entrez Gene Database, 27087)

Genes (22):
AGRN SDC4 GPC5 BCAN SDC2 CSPG5 CSPG4 NCAN GPC4 HLA-DMA SH3GL1 GPC1 GPC3 VCAN SDC1 HNF4A SDC3 DCN GPC2 GPC6 BGN HSPG2

Link: http://www.ncbi.nlm.nih.gov/gene/27087
